Transcription factor: YTHDC1 (YTH N6-methyladenosine RNA binding protein C1)
Species: Homo sapiens
Database: TransmiR v3, ChIP-seq

Level 1: binding at a predicted promoter (4):
hsa-mir-3648-2, hsa-mir-6799, hsa-mir-12136, hsa-mir-10396a
